Set: IRX4-AS1
Species: Homo sapiens
Database: Enrichr library lncHUB lncRNA Co-Expression
Set type: genes whose expression correlates most with the named gene across public RNA-seq samples
Resource: https://amp.pharm.mssm.edu/lnchub/

Genes (100):
SERPINB6, HS6ST3, UGT3A2, PPM1J, DCLK3, HMX1, SLC30A3, ARVCF, CACNA2D3, KCNK3, ACE, PROKR1, PIRT, AMER3, LRFN2, SCUBE1, HAND1, PCBP3, WNT8B, ARHGEF9, COX17, HCN4, FAM163A, KIRREL3, CRHR1,
HAPLN4, GATA2, CHRNA3, NOG, SV2C, ABCG4, SAMD11, MED12L, RFX6, UNC5A, WIPF3, ADCYAP1, MDGA1, DOC2B, GPR176, PHOX2B, RET, CHST1, ASIC2, PLXNA4, PHOX2A, NT5DC2, SLC32A1, ADGRA1, C1QL1,
HOXC6, SLC7A14, MINAR2, KRT9, ANKRD34C, FAM162B, RADIL, TH, TAGLN3, NTRK1, FAM163B, LINC02210-CRHR1, RGS7, DLX1, HOXC9, NEUROD4, CHGA, IRX4, UBL4B, KCNC4, CELF4, FAIM2, CPNE9, MAFA, SMIM28,
DRD2, SLC6A2, CDH22, TUB, ZNF423, SSBP3, GALR1, GADL1, IGSF21, RUNDC3A, BSCL2, BEGAIN, NEXMIF, CBLN1, ELAVL4, TERF2IP, SST, UNC5B, DBH, TAFA3, LIN7B, FSTL4, CYB561, GRID1, SLC29A4
